GATA3 (GATA binding protein 3) (part 5 of 9)
Homo sapiens, GTRD 20.06

Method: at least one ChIP-seq meta-cluster of the factor in the promoter, -1000 to +100 bp from the transcription start site

Bound genes, continued:
ZNF778, LRRC4, TFAP2E-AS1, PIP4P2, PPHLN1, NIPAL2, ENSG00000233313, RNY1P5, MIR3202-2, APOBEC2, ENSG00000265428, RN7SL783P, PGBD5, ENSG00000220343, LUZP1, NCKAP5L, RING1, GLB1, ANKRD11, NAP1L4P3, HELLS, LOC100419562, SUV39H2, LINC02909, AC008403.3,
NSG1, ENSG00000273596, ENSG00000270729, CDYL2, AC008438.2, GREB1, ENSG00000233661, CCL4, RNF123, PAN2, ZBTB35, AC011939.2, ENSG00000254336, METTL2A, ENSG00000260762, TMCO6, PUM3, NBEAL2, MINPP1, ENSG00000225727, RYR3, ACAN, SPAG5, ENSG00000183122, COX5B,
INSL4, AKR1A1, LINC02735, ENSG00000257155, ENSG00000164053, ENSG00000271428, ENSG00000248337, CPA4, RAB33B-AS1, LOC100131496, ENSG00000283563, AC104564.5, MRPL44, MFFP3, CHDH, P2RY2, LRRC2, AC074044.1, AC025283.2, SNORD113-8, ENSG00000253866, CTAGE1, EPC1-AS1, MIR574, RNU5E-4P,
CDIP1, BCL2L2-PABPN1, SNAPC4, PSMB1, MTERF1, SLC12A9, KLF11, NCAPD3, BMERB1, LTA4H, ENSG00000229048, ZWILCH, FAM168B, TEAD3, IL18RAP, METRNL, MAST1, CAPN8, ENSG00000245970, KRTAP2-1, ENSG00000259669, TLR10, ENSG00000244879, SFT2D1, SEMA3D,
DEFB126, WDR3, MTFMT, ST14, UHRF2, ENSG00000253257, STX17, ENSG00000269303, AC005523.2, RNA5SP457, HIGD2B, PCCA, LOC124902826, VTRNA1-2, ZMYND10, TRAF6, AL109811.4, ENSG00000237193, DPEP2, TANK, CHRNG, ENSG00000233246, AP4M1, NUP85, ENSG00000255418,
ENSG00000229900, GNRH1, AC012409.4, LMF1, TIA1, UBXN11, ZFP64, ENSG00000257052, CRYGN, CFAP53P1, LMBRD2, SSH2, GTF3C6, LAMB2, ENSG00000271443, TBC1D23, OASL2P, RUMY2, SPOCD1, TLK2, RNVU1-4, AXIN1, NDUFV1-DT, BASP1-AS1, GNB5,
HOXC-AS2, MYO9A-AS1, TMEM219, MMP12, MIR638, CAPN9, UBTF, MEGF10, ZNF554, ZNF625, AP005329.3, CT75, GABPB2, RNY3P11, RHOT2, CRB3, RN7SL261P, AL031722.1, LINC01885, ENSG00000175779, AC006449.6, AL391335.1, ENSG00000237490, AADAT, PCDH19,
GALNT13, AL023881.1, UTP6, NCBP1, RGMB, AC079949.1, MOSPD3, AC015802.4, ZNF593, SMIM10L1, ENSG00000233711, CMYA5, TPTE2-AS1, WDFY3-AS2, AL513211.1, ZNF826P, NRIP3-DT, PPP3CB-AS1, FANK1-AS1, TMEM266, SCTR, SMIM15, ENSG00000258446, YEATS2, GLT8D2,
ABHD2, MIR4634, C12orf75, ENSG00000256594, FOXP1, ENSG00000279025, RN7SL443P, TMEM218, TMIGD2, DNAJC10, ZNF543, AL354836.1, ZNF605, CCDC92, ENSG00000230630, ZNF517, CRHR1, AC092143.2, AAK1, MTHFD2, AC126768.2, FLOT1, FNDC8, TSPAN9, RFC1,
FLVCR1-DT, C9orf152, GLB1L2, WDR45B, RNF213, AC074327.1, SUGP1, SETD1A, AP000777.1, CLLU1-AS1, RNA5SP234, IFT25, ENSG00000254680, AC067751.1, AP001970.1, LOC112268136, SPACA7, PMAIP1, EMSY, ENSG00000262759, MTND2P23, GPR176-DT, STX3, BCL6, AP003396.3,
AHSA1, LOC100421622, USP41P, MIR4733HG, KDR, LOC105377134, MIR4795, APOBEC3C, PELI2, HSPB1, MIR6784, ENSG00000272269, RAB2A, AC008641.1, S100A4, CA11, PLPBP, CLYBL, PGAP3, AL451042.1, DKK2, CNOT12, RNU6-726P, SNX1, LMLN,
L2HGDH, DNAH2, MASCRNA, BABAM2, PROSER2, Telomerase-vert, ENSG00000230832, PRDX3P3, EMC9, USP44, ZFP1, AC126175.2, ENSG00000158169, ENSG00000237053, NCOA3, SHPRH, SP1, RN7SL743P, ENSG00000223282, ZNF460-AS1, H3C5P, RNU6-678P, DYRK4, SKIC3, AC087289.5,
KHNYN, ARHGEF12, ENSG00000258743, OXLD1, EVL, LOC124901508, KLHL6-AS1, NOP9, CDCA2, AC092687.2, IRAK1BP1, NAT1, LINC01471, PSMG1, SNORD114-11, AP4E1, MIR580, CNBD2, RHOV, ATP5MF-PTCD1, TBL1XR1, IGLV1-47, HMG20B, SOWAHB, AC009955.3,
AC113146.1, CCDC102B, LIME1, TRBV12-2, ENSG00000254091, LOC105376588, RRM2B, INPP4A, AC106037.3, HOXA10-AS, AP2M1, TXNDC17, EIF3L, PCLO, CDH15, TSSK3, ATP6V0E1, HYAL2, LEMD1-AS1, ENSG00000271714, ENSG00000256950, LRP11-AS1, ENSG00000263293, LDAH, HHEX,
AC092953.2, ATP5F1A, COG8, SCAP, ERICH6-AS1, COX6A1, LRRFIP1, SMC6, ARL2BP, ITGA9-AS1, SDCBP2, CYP11A1, NOLC1, SH2D6, FBXO41, LOC101928053, RGS19, BOC, ZNF26, AP002768.1, SERTAD4, RERG, DHPS, PLD5, SDHAF4,
RAB1A, ENSG00000269242, AL359232.1, AL031848.2, PDHA1, GPKOW, AL513324.1, ENSG00000281584, KMT5B, DHCR7, MAEA, ENSG00000281311, MIR3936HG, ENSG00000232115, BX470209.1, SLC25A18, CD3D, MIR3681HG, TBC1D3P1, CDK16, AC090206.1, ENSG00000253882, LIN7B, PPP1R11, AL162726.1,
ZNF439, PCTP, POU6F2, HGD, ASB8, XPA, MFSD12, KLHL29, CHEK1, RASSF1-AS1, BRME1, SELENOW, PSMB4, MIR4512, GLCE, CT55P2, LINC02684, ENSG00000257994, AC008897.2, ENSG00000279152, SLC25A37, ENSG00000223669, CPED1, FAT1, AP003419.3,
VSTM2A, DBH, RN7SL35P, AP001999.1, ENSG00000258996, MIR4289, CCNG1P1, TTC6, ZNF583, UBL7-DT, SLC2A1, AP001922.2, BTF3L4, ATPAF2, AC007036.3, TSKU-AS1, TRPC4AP, PKIB, SRCAP-AS1, PTPN12, LOC124900442, RRAGAP1, ENSG00000267261, MAPK8, LINC03050,
AC009511.2, SNORD46, ENSG00000145979, MYO1E, OR10G6, PSD, LRRIQ1, RNU5E-10P, SPRY3, RNU2-12P, ZNF232-AS1, NUP210, AC005381.1, SLFN5, CUTALP, AC007950.1, CHTOP, TAF1B, PPP1R3F, FERMT3, PDZD7, LINC01825, EPB42, KRT42P, RNU4ATAC,
LINC02356, ENSG00000236750, ENSG00000205424, SLC12A6, TUBB2A, SAMM50, RNU6-410P, LOC124905268, KLHL8, GMNN, NCKAP1L, AC008440.3, ENSG00000239919, AL512625.2, MTCL3, LINC02870, ENSG00000281641, C16orf54, AP001063.1, RNU7-172P, SRPK3, GABARAP, SEC31B, ENAM, CTDSPL2,
MAX-AS1, ARRDC2, AL353613.1, ENSG00000282732, POLDIP3, RPS27AP4, AL137071.1, AL031280.1, BLZF1, CHRM1-AS1, P3H4, ENSG00000277108, ENSG00000266086, RNU6-144P, AC093010.2, ZNF608, ATP6V1D, NPPB, ENSG00000249820, KIAA1328, LINC02408, AC087388.1, OTUD6B, CAPZA1, LINC01275,
UQCR11, LIMS1, HAUS6, GTF2F2, DPF2, ENSG00000255517, ITGB1BP1, OGFOD1, COA8, ARF4, BCDIN3D-AS1, PPP1R3E, IGKV6D-41, MIR550B1, AC244035.2, ENSG00000244668, SYNE1-AS1, ENSG00000227014, CHRNE, ENSG00000278865, RN7SK, ENSG00000272933, ATF7, ACO2, RTCB,
OR10H2, ENSG00000253535, WDR38, RWDD2A, SERINC1, TMEM128, HDIP1, TRDD3, FAM86JP, SNX17, LRWD1, MRPL54, LINC00161, NMBR, PGLS-DT, EEF1A1P22, KLRF2, NRF1, RNU6-464P, NACA, ENSG00000280432, SCN9A, CRISP1, CHMP1A, ZNF25-DT,
RPF2P2, ENSG00000253777, RPS14, ENSG00000234518, ENSG00000205105, RNU6-880P, L1CAM, RPS3, MFNG, NAT9, URB1, AOPEP, CEP43, AC010145.1, TIRAP-AS1, ZMYM1, COG5, KIF20B, FSTL4, EIF4A2, ENSG00000280304, MIR210, TMEM220-AS1, LRRC47, RN7SL498P,
CA13, ENSG00000257649, ENSG00000259066, RCCD1, ENO1-AS1, TSEN2, CCNP, ACTG1, RNU6-9, LOC105376174, HSPB8, SAMD4B, CHRNB1, ZCCHC7, MIR651, NCR3LG1, AC098850.2, PKNOX1, HKDC1, HUS1, AC018761.1, ENSG00000250678, OR10C1, ENSG00000220347, ASF1B,
ZNF699, RNU6-1187P, ENSG00000238268, ENSG00000278862, ZNF561-AS1, ENSG00000253549, AC025442.1, ANXA2, ENSG00000241114, STEAP1B-AS1, CPA1, AL157392.3, NUDCD1, CSNK1G1, AC145285.3, MORN1, MLLT6, MTMR14, NALCN, ENSG00000267278, ACAD10, AC120498.9, SAAL1, ENSG00000225448, AC090517.2,
LINC02965, RNU6-689P, LINC02175, HNRNPA3P11, INO80, CLEC4OP, CNPPD1, ENSG00000230953, TH, ACSM1, KCNG4, TWSG1-DT, ENSG00000233492, ENSG00000229585, AL136982.7, RNA5SP119, IFT54, AC110792.3, ENSG00000272195, GLIS3, TONSL, UBXN7, ENSG00000225513, JMJD1C, DLST,
KIF3A, PAK1, CA8, UBTD1, NSA2, ENSG00000233349, ENSG00000251614, MICALL2, ENSG00000270977, ZKSCAN1, ARL5C, ZNF76, LST1, FRG1-DT, PRKCH, ENSG00000279370, SAP30BP, LOC105379100, BCL11B, H2BC3, TENT5B, AC002101.1, KPNA5, LINC03065, UQCRB-AS1,
STN1, ENSG00000132204, ENSG00000256148, IGHV7-81, FMNL2, SENP6, RPS24P12, LOC105371430, ENSG00000249727, SLC67A1-AS, RPL23AP81, ENSG00000279849, ZNF280C, AQP5, TBC1D3P7, LINC02366, SNHG32, SOAT2, LCNL1, LRRC40, KRI1, AC022154.1, KCTD13, PPP2R3C, PTGER1,
MARK1, PPP1R12B, LSM5, ENSG00000280060, TOMM20, ENSG00000270269, LONRF3, SKA2, ENSG00000253374, MYL6, ENSG00000273270, MROH1, ENSG00000280828, AL360012.1, AC010271.2, OVOL1-AS1, FAM209A, RPL9P17, ENSG00000234590, AC104184.1, DNAJC25-GNG10, PTDSS1, CENPT, MAEL, LINC02345,
ENSG00000258754, GAS2L1P2, GJC1, PAH, ENSG00000255169, M6PR, GLIPR1, PSEN2, TMEM208, DTD2, PLPPR1, MMRN1, AC100871.2, SUCO, FAM131A, PLAGL1, EIF2AK4, AC027335.1, ENSG00000253118, SMO, ACVR1B, HCLS1, SLC12A8, RNU4-43P, FABP5P5,
LINC00570, ENSG00000249116, ABTB1, BEND5, COX19, PRELP, ENSG00000248126, SNORA24, ENSG00000243402, ENSG00000279703, CMTM7, ENSG00000279764, ENSG00000224820, ENSG00000249494, LIMS2, H3P32, USF1, AC103769.1, AL109741.3, MIR4655, MARCKS, CRYGC, KIF3B, TGFBR2, TRPC7,
LTBP3, STAMBPL1, SRSF2, ENSG00000251003, PCDHGB6, GIN1, ST6GALNAC3, ATP5F1C, ARL6IP1, LOC100419932, SPDEF, GGA2, ENSG00000267348, ENSG00000262633, LYSMD1, LHX8, TMEM177, VPS39, ZDHHC5, VARS1, AC020765.2, GON4L, SGIP1, MRPL3, PALS1,
MIR4525, AL162386.2, INTS9, NPR1, POLR3E, TRIM41, ENSG00000218175, ZFP69B, THEM4, TREML2, P4HB, DAP3, ENSG00000227487, WDR26, LINC03041, GADD45B, HLA-F, SYT11, ZNF737, ZNF252P-AS1, UBQLN1-AS1, AC124784.1, LYRM1, LINC01784, RPL7P45,
KCNB1, NRSN2-AS1, CLCC1, MT-TD, THSD7A, MIR150, hsa-mir-423, CFAP107, AC073333.1, AL513314.1, CCDC144CP, CDK4, USP46, RNF114, BTBD1, ENSG00000258311, ENSG00000282278, CDKN2D, ENSG00000272523, ENSG00000225205, NEDD4L, SALRNA3, H4C2, TRBJ2-6, DPH6,
ENSG00000224505, CARD8, SLIRP-OT1, ZNF559, YLPM1, USP16, LINC02324, HPCAL4, RPL9, OTUD5, ZBED3, ATP1A1, CCT5, ENSG00000159712, ALPK2, PRLR, HNF1A, TM2D2, MC3R, ENSG00000236352, PPT1, EIF3F, VKORC1, CASP2, GAPDH,
VDAC3, METTL5, IL32, TRPV6, ENSG00000253320, CDT1, AC118755.2, CHL1, NDUFB5, ENSG00000234688, COX18, PCDHGC3, BBX, CFAP58-DT, GID8, TFPI2, TDP1, GRAMD4, ENSG00000241411, AL161640.1, ENSG00000264164, IRX3, ENSG00000279621, MCTP1, TOMM34,
AL121583.1, ENSG00000105694, RNGTT, NAMPTP1, TRIM29, MAL, MIR3122, ZNF229, COPS4, AC127522.1, PITRM1, STAM, ENSG00000268133, RN7SL446P, MTCO3P30, XCR1, GHET1, RBFOX2, CTSO, RMP24, CACTIN, LGALS9C, NSUN7, AL160408.2, FGA,
RNU6-220P, LINC00385, LOC101927020, KLHL42, AC010907.2, NDUFC2-KCTD14, STYX, VSIR, GRIA2, LINC00957, RAB11A, MALRD1-AS1, ZNF224, ZNF878, TRAT1, PARP4, ALKBH6, ABCF3, NOPCHAP1, HMBS, ANXA7, ENSG00000233058, ENSG00000261606, DKC1, MDC1,
KCNK5, QKI, TMEM68, CPA5, SOS1, AURKBP1, CSRNP2, HEMK1, ENSG00000274322, LINC01891, ENSG00000258033, DCAF7, C2orf42, ATP13A3, MIR7849, RAD1, TNFSF14, AC073288.2, ACD, UBE2N, LMX1B, ARPP19, SNRPC, NDUFA7, MBLAC2,
PRRT4, ENSG00000268804, UBXN2A, PAN3, MTCO3P21, ABHD1, OTUD7B, NTN1, UBALD2, PCDHB3, MIR374A, ENSG00000244153, ENSG00000254687, ENSG00000275673, BRD3OS, BRWD1, BAIAP2L1, TMEM170B, RNA5SP281, CMBL, EMSY-DT, AC138811.1, CTU1, NGDN, FLJ38576,
RNU4-42P, LINC02104, KIAA0825, ZNF331, TMEM14A, CPT1A, FST, TMC8, IFNGR1, FAM131C, ENSG00000231154, KRTAP5-14P, ELMOD3, ENSG00000214796, CRTC3, PDAP1, ENSG00000248227, GSTP1, CCDC71L, FBXO5, AC135178.4, ENSG00000238246, HPCAL1, RAB8A, GDE1,
CACNB1, KCNJ13, SNORD48, IMPA2, ZC3H6, SLC20A1, LYST, RPS4XP16, RAB37, PSMB8, ABCC4, H2BC20P, CERS4, PTGDS, PROS1, ENSG00000241103, DBR1, WRAP53, FOXO4, AL355816.2, TRAJ32, DOK7, NR2F2-AS1, CCNG2, FOSL1,
THUMPD3-AS1, ZNF354A, SELENOI, ENSG00000257953, ERI1, SCFD2, RABL2B, BAZ1A-AS1, CDH12, FRG1BP, S100A1, SIX3, NRBF2, ENSG00000260742, CDHR2, EEF1AKMT2, RBMS3-AS1, ENSG00000259164, UBE2J2, GSPT1, ENSG00000255292, NPTX2, MED19, TRMO, PHF21B,
TRBV12-5, MIR2053, SLC25A42, RNU6-1327P, PLEKHN1, MB, ATP9B, DNAJB4, TMEM71, MCTP2, AL136298.1, ENSG00000255045, LRRC32, AC011445.1, MRPL21, ANP32B, DAB2, ROCK2, OTOF, ZCCHC4, MT2A, HNRNPUL2, ENSG00000235911, ENSG00000232603, ENSG00000255583,
ENSG00000203804, ENSG00000243993, RNU6ATAC32P, EYA2, PODXL, FOLR2, VEGFD, AC008522.1, TSPO2, MACROH2A1, TBC1D14, IFIH1, SRD5A3-AS1, YARS1, KCNH5, MYLK, MTCO3P38, ENSG00000224727, CCND2, SAT2, MIER2, MSH5-SAPCD1, ENSG00000228393, DEAF1, APOLD1,
AC010325.2, ENSG00000251569, FAHD1, ZC3H7B, ENSG00000188185, ENSG00000245910, STIM2-AS1, TTLL4, ERCC6L, SECISBP2L, CHGB, CDC27, DNM3, ENKUR, LPCAT4, MCM2, ENSG00000224933, ACADL, ENSG00000232606, SMIM19, AC019209.2, BUB3, STARD10, LINC01565, WASHC4,
ENSG00000248121, CTNNA1-AS1, ENSG00000259155, XPO1, FAM225A, ENSG00000269014, ZNF3, LOC100130801, TMEM168, SLC1A3, KIF13B, LINC02846, AC005920.4, SCARNA13, PURA, LINC01291, PTGDR2, NPC1L1, G6PC3, RAB35, KLHL25, SPP1, ENSG00000111850, RFNG, AC026458.2,
ENSG00000270516, SLC38A11, MIR3163, AL138831.2, AC097461.1, AP000347.2, TGFBR3L, LRCH4, MSI2-AS1, NFATC2IP-AS1, ZBED4, NYAP1, ENSG00000231265, ZC3H10, HLA-A, LOC124906348, SLC23A1, CIMIP6, AC009812.1, ZNF189, MIR365A, LRRC45, PPP1R16A, AC026719.1, AL450468.2,
ARL6IP4, FBRSL1, RN7SL30P, AGFG1, ZNF429, NME9, AC026108.1, SLC60A2-DT, HMGN5, AUNIP, CDHR1, CSK, R3HDML-AS1, SLC35A2, MACC1-OT1, DDX39B, WWOX, AC107308.1, KLHL2, LOC100420298, GNG12, CCAR1, CACNA1F, RPL34P30, AC009509.2,
ENSG00000183674, DGKA, TMPRSS13, ALG1L2, HSD17B11, DMTF1-AS1, CYP4Z2P, ENSG00000259115, IQCH, THYN1, TNS1, ENSG00000279962, IRS2, EDC3, ITGAV, PIAS1, SNAPC1, NPM1, AC092916.1, CHST11, ENSG00000255508, MYD88, SNORA44, LINC02210, ITIH2,
ENSG00000258017, PLA2G2E, ENSG00000260584, NSD2, ALDH9A1, PALD1, POLR2L, AC007637.1, KATNB1, RABGAP1L-AS1, ENSG00000275945, PPIG, MIR4433A, WDR83, ACACB, SPTLC1P1, TLL2, AC011491.3, ENSG00000263045, ANKRD36B, ACTR6, CYB5D1, AL590440.1, GATD1-DT, AGPS-DT,
ENSG00000237892, TNFSF10, TMTC3, ENSG00000276923, AL133297.1, ENSG00000277599, ITGB6, VSIG10L, JAML, PSMC2, SEPSECS, TXNDC12, PALMD, RGCC, ENSG00000279286, MXD1, YIPF4, SSH1, KCND2, SNX19, AC051619.4, ATF6-DT, PON3, MIR4435-2, GHRH,
LINC00323, CHURC1, TRAJ60, RNU6-1336P, TMEM25, OR2W1-AS1, RPL37A, SOCS7, APEX2, PPIL4, MCOLN3, FXR1, DNTTIP2, MGAT5B, ENTPD1, LOC101927702, AC044839.3, ELP5, ENSG00000226952, AC008443.4, ENSG00000256077, TEN1, MIR550A3, GAMT, ENSG00000238266,
AC009229.2, CFH, ENSG00000280443, PAIP2, LINC01775, LOC124905067, MIR3189, B9D1, ENSG00000243243, FBXO8, ENSG00000265818, PCIF1, MBD2, PLXNB1, POC1B-GALNT4, RNVU1-2A, RPS20P20, LOC100506929, GLS, HK3, ANOS1, CRACD, AC131211.1, ENSG00000218018, SNORD114-23,
ENSG00000237298, RNU6-223P, RBM8A, ENSG00000263369, DERA, ENSG00000227710, TTLL6, DOCK11, CYP2U1-AS1, UBE2G1, FIBIN, RNU2-17P, RNF13, AC130324.1, CSHL1, ATG4D, AL731575.1, PIGW, MIR759, ADA2, MRFAP1L1, WASL-DT, RAP2CP1, GYS1, MFSD1,
CHURC1-FNTB, ENSG00000267654, CTDNEP1, SERGEF, ACAT2, ADIRF, RAB26, MUC1, ENSG00000283390, FERMT1, ZMYND19, WTAP, OR7G2, ENSG00000249112, ETS1-AS1, SERPINB8, RORC, EIF3J-DT, ZNF470, PRDM6, AP000864.1, ENSG00000166848, TIMM9, SYT8, ENSG00000253879,
MAL2, SS18, CCDC43, ENSG00000228275, PIDD1, MTURN, ENSG00000106540, CABIN1, PLPPR2, ATP6V0C, GLIPR1L2, EXOC8, ENSG00000260475, ELF4, ZSCAN2, CREB1, SLC39A10, KDM8, MRPL12, TAAR6, ENSG00000227538, AC016877.3, EME2, RPS26P59, AC005899.7,
AL022313.2, ZNF165, PNPLA2, ZNF831, AP4S1, ZMAT3, BMP4, LINC01923, ST8SIA1, PTPRQ, TAF2, TRUB2, ENSG00000240520, MIR199A2, AC135166.1, LINC02823, AC099314.1, PSME2P4, BLOC1S5-TXNDC5, SLC30A4, ENSG00000232546, PHIP, CCDC107, MIR5787, LHX4,
S100A16, ADAMTS1, ZBED8, SYNE2, FGF19, HSD17B1, HMGB2, ZNF432, MT1M, FBXL3, ENSG00000233747, ENSG00000279363, IGFL2-AS1, ENSG00000188280, EIF3K, AL136172.1, PLIN3, ENSG00000269749, UGT1A10, ENSG00000244167, ACER2, ENSG00000177776, NUDT16-DT, ENSG00000227938, DDX3X,
FKBPL, DHX30, COX6CP5, AL161772.1, ENSG00000231931, AC100832.2, ADH4, MTND3P17, LCMT1-AS1, AC009120.4, UNKL-AS1, EXOSC8P1, ENSG00000236953, VWA2, NCLN, ENSG00000253912, ENSG00000250910, ZFYVE21, RNU7-42P, SPIDR, ADORA2A, ATP6V1G2, CCNYL1, RPL34, FRMPD2,
FXN, ENSG00000279979, AC079866.2, ENSG00000230198, DSG2, AP000477.1, RFX4, LINC02643, ZNF594, SRSF3, KLK13, MT-RNR2, IL17B, MPP7, SAR1B, FLJ20712, DMD, TMOD1, ENSG00000225935, CCDC6, PHYH, ENSG00000230828, PACRG-AS1, KIF1B, CRADD,
THAP6, AL391421.1, GPC6-AS1, NUDCD3, AC117473.1, NUP205, ACBD4, SEL1L, MIR4727, LPIN2, USP2, PABPC1, ENSG00000259370, WWC2-AS1, FANCM, LOC105379311, ENSG00000279257, DDHD1-DT, AL450992.1, STK11IP, POLR2J3-UPK3BL2, ENSG00000257951, H4C3, ARHGEF17, CFAP20DC-AS1,
KRT14, FUZ, PLSCR4P1, ENSG00000264772, PTPRE, RPUSD3, AC127521.1, RPSAP74, ODAM, ENSG00000280473, CLN6, AL031274.1, MRPL18, MCM3AP, FIZ1, OSGIN2, ENPP3, RN7SL1, ENSG00000235790, ARRDC3, ENSG00000278977, CAPG, ENSG00000236274, THOC3, AF129408.1,
DUT-AS1, AC079447.1, NARS2, AC015912.1, AC093484.4, AHCYP5, PCAT18, NCSTNP1, CCDC85B, ENSG00000235493, GATB, RSPRY1, ENSG00000277511, EPM2AIP1, EPS8L1, RNASEK, ENSG00000278630, AL359764.1, IGF2BP1, ENSG00000232098, SLC1A7, ENSG00000224358, LINC01483, CIAO3, NUDT7,
INTS2, RPL10P7, INHBA, ENSG00000272508, RNU6-883P, SURF4, MAP3K20, TLCD4-RWDD3, C18orf54, GPR37L1, NXPH4, INSL6, FLCN, ENSG00000279628, HTR3A, CATSPER2P1, PDE4A, GARIN6, VRK1, ZNF436-AS1, ENSG00000253330, ASH1L, WNT16, ZNF346, GSAP,
GIMAP1, DHX40P1, THAP2, BACC1, ENSG00000257336, RFK, AC098614.1, SUSD4, ALG1L9P, R3HDM2P1, MPP3, DNM1, YPEL1, AC117383.1, ABCB8, PBDC1, ABCE1, CTTNBP2, GPHRA, C1RL-AS1, DRP2, SMG7, IREB2, SLC8A2, HIST1H3B,
RNU6-1149P, B3GAT3, SF3A3, ZNF561, CTDSP1, SEPTIN7P2, ENSG00000272853, HCG15, Z99572.1, DOCK8, LOC100422627, HTR3E, NLGN1, LIPT1, LINC01550, MIR148A, THEMIS, POLD2, BPIFA4P, RPS27A, SH2D3C, PDCL2P2, CREBZF, PRMT2IP, RNU6-188P,
EBLN3P, PPP1R36, GSTO2, CNTD1, SCAI, CD83, NPRL2, KIAA0087, SNORA50C, DCUN1D2, RAB5A, MYH7B, ENSG00000265798, TXNDC15, ATP6V0A4, SUPT4H1, SNORA11, HACL2, STK4, MLF1, ZNF627, RFC3P1, TMOD3, ITGAM, IFI44L,
GBE1, DSTN, AK3, TRBV12-4, SUCLA2, EFL1, MIR320A, STC1, ENSG00000249599, FAM43A, SNRK, GRID2IP, ATXN1L, UQCRQ, FBRS, ITK, NDUFB10, ENSG00000265008, PRPF18, LOC100419046, AMOTL2, MAPK7, ENSG00000258253, TRADD, LINC02288,
SNX3, CEP120, CEP135, FZD3, PPP2R5D, RRAGC-DT, ENSG00000223039, EDDM3B, TSPAN2, TRPC6P10, CFAP119, PERM1, RNU6-842P, SLC25A13, CFAP45, ENSG00000275646, ENSG00000254678, TASP1, RNF31, NPTXR, GRAMD1B, AC009127.1, MRC2, TMEM205, PEX5L,
RNA5SP72, AC026461.3, ENSG00000250115, PDLIM4, AC009118.2, GTF2IRD1, EFCAB10, ZSCAN21, STS, COLEC10, RNPC3-DT, STXBP5, GGACT, KMT5AP3, IKBKE, SNX5, ENSG00000223396, ANK3, AL592182.1, RNU2-19P, FGFRL1, ENSG00000231210, SBDSP1, SLC38A9, RNF103,
PAFAH1B2P2, LOC101929566, AP005242.3, CD99P1, ENSG00000250620, ENTREP2, AGXT2, THNSL2, DPPA2, FBXW9, MKLN1, HEY1, CORO1C, EXOC5, AP002893.1, APLP2, FAM177B, H2BC26, TTC24, NLGN1-AS1, AL138895.1, RNA5SP480, RNU6-129P, CACNB3, AC011369.1,
GPR68, ENSG00000257489, AC010719.1, CRTC2, UCA1, AL162391.1, ANKRD26, RPLP0, AC064807.2, RPL7P60, NECTIN2, CCDC137P1, TSLIG1, RNPS1, AC026202.3, GUCA2A, ENSG00000182621, LOC100420845, ENSG00000274500, DLEC1, ENSG00000271855, HLA-DPA1, RNA5SP89, ARSG, PKN2,
ENSG00000124224, ENSG00000227509, HMGXB3, RNF175, ENSG00000257808, MIR6127, KIAA1755, LOC105274304, MBD3, LMO7-AS1, ANKRD17-DT, ACRBP, ZNF233, TMEM30A-DT, AC005013.1, FBXO3, ENSG00000184012, MRPL27, DERL2, FSIP1, ENSG00000234170, UCHL3, SLC18A1, AC004014.1, ENSG00000228327,
RCAN3, PSMD14, SLC25A48-AS1, HAPSTR1, ZNF140, SLC17A5, DDIT4, DNAH8, AC009118.1, RNA5SP240, ENSG00000264644, KRABD5, ST3GAL5, MIR99AHG, MC4R, ZNF335, DHRS4, ENSG00000269514, FAM174B, RNA5SP103, OLFML2A, FAM120A, LYRM4, SLC35F5, MVP,
PAICS, DGAT1, ECT2L, WDR20, ENSG00000246898, BPNT2, MED28, VN1R18P, ASIC4, AL109976.1, FIP1L1, TCHP, MNT, MARK3P1, ALKBH8, AMMECR1L, PPIL1, AC124067.2, RNVU1-3, KCNQ1OT1, HASPIN, AC073046.1, UBAC2, ENSG00000233511, AC007496.2,
NDUFB3, S100B, NPFF, ORMDL3, ENSG00000248397, CEP15, GNLY, EEF1A1, NDRG4, LOC124900535, LINC02560, FCHO1, KCNJ15, SERTAD3-AS1, ETNK1-DT, SLC26A1, ASIC2, VTRNA1-1, RAET1E, ENSG00000176912, FLRT3, SYNC, RPS6KA1, HAGLR, PEDS1-UBE2V1,
SNHG29, CDC14B, PPP1R14C, RFX5, ENSG00000165121, AC073964.1, RNF223, AL391834.2, NAP1L1, AP001372.1, SRRM1, PCDH18, ENSG00000276116, AC064807.3, EEF1A1P35, RANBP1, LIN28B-AS1, CFAP65-AS1, FSCN1, TEX261, CSRP2, TMEM169, ENSG00000236053, CDC42SE2, SMAD3-AS1,
PGR, FILNC1, EIF2S2, SPG11, CCT5P1, GATAD2B, ENSG00000236021, AGBL5, FNIP1, ENSG00000257129, FUCA1, AL355974.2, RNA5SP147, CCNL2, ENSG00000270761, ENSG00000280154, AC084346.1, S100Z, SUPT16H, PRNP, TCTN1, AC142472.1, AC005332.6, AC010319.3, AAGAB,
FXYD6, LINC02532, PALM2, PRELID3A, PEX16, AC016876.3, SLC35A3, NKAIN1, LOC100421400, VN2R10P, PLXNA3, STRIP1, TTC5, TTC29, SLC41A3, TRIM34, NKTR, MRPS26, RN7SL738P, PYCR2, PKHD1L1, CNNM3, ARID1A, RCOR1, SCHIP1,
CCDC50, ENSG00000267561, TRIQK, PDE9A, PSMC3IP, ZFP36, ENSG00000226041, MUC19, OMD, ENSG00000150526, MAPK11, LINC00536, IL22, UBL4A, VCAN-AS1, RN7SL606P, ENSG00000272081, SHISA5, NIPSNAP3A, ENSG00000258469, KLF13, CDK13, MACO1, SQLE-DT, LOC124900217,
HECW2, ENSG00000278004, NCAPH, WNT4, ARL15, HNRNPUL1, RNF139, ENSG00000250666, PLEKHG4B, NEURL1, AP001267.4, ENSG00000253981, ENSG00000268581, ENSG00000250602, SPOPL, AC009126.1, SRM, AL122017.1, LYRM9, ALOXE3, KCTD9, TSPYL4, SEMA3B, UBE2V2P1, RBPMS,
GBA2, TPP1, ZNF143-AS1, SLC35A4, AC079414.3, ENSG00000235848, LOC124906892, SPRR3, CPSF4, RPL27, TMEM201, ENSG00000257252, CLK1, SRSF10, TAF4B, RALGDS, C6orf47, ZNF79, TUBAP6, RALB, ENSG00000159216, DPP8, ORMDL2, CELA1, SLC25A20,
VPS33B-DT, ENSG00000277466, ENSG00000278451, AP003068.1, DLGAP1-AS6, SMARCAD1, ENSG00000271849, BHLHE40, H3P33, FGD2, MRE11, AL592430.2, GOT2, AC093248.1, LOC100420114, PSD3-AS1, RNY4P18, PPP2R3A, AC104662.2, SFSWAP, OGT, ERG, TMEM134, ENSG00000260170, FKBP1A,
MIR933, BLOC1S4, ENSG00000280161, XRCC3, CRABP2, FAM135A, TRIM24, LOC102723838, SEC11A, KCNJ6, ITLN2, ENSG00000213690, KRT86, ARL17A, SLC12A7, H2AJ, ATP6AP2, ENSG00000271380, TRAJ21, ENSG00000211829, ENSG00000230310, OTULIN, LRPAP1, LINC01159, AL158211.2,
AL354813.1, AC008662.1, SH3TC2, RAP2A, ATF2, TBC1D8, RN7SKP57, AC025034.1, ABCD1, DKK3, UBA5, SEPTIN1, EXOC2, ADCK2, RPS3AP28, XRCC1, ENSG00000257246, ARF6, CDK17, DDX39B-AS1, RNU7-195P, ADD3, SHCBP1L, MEST, SLC16A12-AS1,
ENSG00000246095, FZD2, IFNG, LOC124904795, MT-CO2, AC040169.3, ZNF626, ENSG00000277035, APPL1, AC068594.1, RPS3P2, TNFRSF19, AL583722.1, TTC7B-AS1, RNU6-403P, MS4A8, RNF14P4, FLNC, AC128709.1, MIR6782, TMEM14C, ZNF704, MFSD2A, TINF2, NDP,
COQ10B, RDH14, ADAMTS3, ENSG00000256372, RPL9P15, ATP8B2, ANKRD24, TTLL9, ANKS1B, AGBL1-AS1, PRR9, ENSG00000271741, C1QL1, ZC3H12C, ZFP62, LYPLAL1, MDGA1, RAB25, C9orf163, SMYD2, UPRT, SMU1, CCNL1, RDH11, AC117386.2,
RN7SL736P, ARL4C, LCP1, CEROX1, AC064852.1, PSG4, HCST, IGHE, IPCEF1, RPL6P25, STAP1, YWHAE, RNU6-228P, MAF, ENSG00000277524, ENSG00000237138, AL162511.1, NFKBIZ, ZNF611, RAB11FIP4, B4GALNT1, ENSG00000236519, GAK, ZNF610, TTR,
LINC03033, SPIRE1, PJVK, LINC01605, SPEG, LOC100422399, KCTD2, ENSG00000259565, APP, SPATA6, COL16A1, HAPLN2, GNA12, POGZ, SLC71A3P, H3C9P, CHMP3-AS1, ACTN1, LINC01393, XRRA1, DDERMMAL, TBILA, PCSK5, CDH7, STAG3L3,
CIAO2B, ENSG00000273154, ENSG00000267740, AHCYL1, IGF2BP2, ENSG00000225173, ARAP2, AC069257.1, RNU4-59P, LNPK, FCRL1, AC093523.1, LINC01366, CACNG2, ENSG00000233720, TJP3, EMC7, RIF1, IMMP2L, EMILIN2, USP32P1, MIR4669, NR1H4, MRNIP, CACNA2D3,
C12orf60, KCNJ4, CZIB-DT, AP001267.2, ZNF321P, LOC105371734, ENSG00000239280, DOCK10, DHX58, LOC124902629, DKK1, RAB5IF, MTPN, TMX2, BAIAP3, MOCOS, RN7SL22P, MIR5087, RN7SKP272, RGMA, BAD, OR2Q1P, CLASRP, ELOVL6, CDK7,
ENSG00000215900, ENSG00000259003, BRMS1L, GRIP1, HNF4A, AL110292.1, STEAP1, ENSG00000280073, C8G, ST20, KNTC1, JRK, EMG1-1, SYT7, LINC01016, MRPL49, MME, VMA22, SSTR5, ENSG00000233327, AC129807.1, EBF2, KCTD7, HDAC4, SH3RF1,
ZNF571, TBC1D15, CCDC24, GPR146, RNU4ATAC7P, IGHV4-28, COPZ1, SLC38A10, ZSCAN18, ZNF609, GOLGB1, C2CD4A, CST5, MBNL1-AS1, TRAJ19, ENSG00000232175, LOC124900198, ENSG00000279348, SESN1, RNA5SP85, SH3GL3, DOCK2, AQP10, MIR548AX, ZNF624,
FMOD, FAM218A, ENSG00000241754, CCDC88B, CTNNA1, ENSG00000273541, WDFY1, TMEM260, RN7SKP105, GOT2P3, NKX3-1, BRI3, ENSG00000213560, ANGPTL3, NUCKS1P1, ZNRF3-AS1, CA3, TNPO3, SNORD22, GCH1, MRPL14, IFI16, UBE2E2, PAX8, AC012170.3,
IMPA1, LOC101929536, ENSG00000254483, AC008415.1, ENSG00000257343, AP000769.2, LINC02873, AP1G1, TET2, ABLIM3, MED8, DST, SNHG7, AC105384.1, COPS8, TASOR2, PRRC2A, CFAP53, XPR1, SCN1B, AC068790.3, R3HDM1, ENSG00000249743, AL365356.4, TAF3,
TRAV19, TP53, MZB1, PSMD6, PPIB, IPO11, ANKRD13A, ENSG00000231207, AC018635.2, MIR3148, CD69, MRPL35, ENSG00000235083, GPC6, POLE2, ENSG00000235410, RAD51AP2, RNF19B, OIP5-AS1, ATP6V1B2, MOV10, CD47, ENSG00000280365, HBG2, DCUN1D5,
CDC25C, ENSG00000253196, GOLT1B, ENSG00000272741, LTAP1, MICAL1, AC093424.1, PYGM, PAK4, PPM1B, TMEM115, IDH3A, ESYT2, AL033504.1, ATP8B1, ZFAND1, LUM, AUTS2, BDNF-AS, INKA2, RNU6-901P, PTPN6, SNORD82, LINC00112, ALPK1,
AL023803.3, MTFR1L, RELA, DSP-AS1, UMPS, RNU2-28P, HHAT, RNF11, MOSPD1, EIF3D, C1QTNF1-AS1, KCNIP1-AS1, ALDH6A1, ENSG00000258373, ASAP1, GET1, ANXA2R-AS1, LOC124900224, ENSG00000270689, ZFP14, KANK2, TEX2, SARS2, PAQR8, AL109659.2,
ZNF362, ENSG00000224896, LOC391674, LOC105373346, INSIG1-DT, NCKAP5-AS2, TCF12, ENSG00000279549, POLR2J4, SMPD3, FAM120AOS, MIR23B, CDKN2B-AS1, ENSG00000234174, KANTR, ANP32AP1, C12orf43, MAFA, ENSG00000255234, CLCF1, AC103724.3, LOC124904242, VHL, LIN28B, MIR5687,
CCM2, ENSG00000234997, ENSG00000105793, CRACR2A, SLC6A5, MFN1, USO1, HDAC8, KIAA2012, ENSG00000270775, VPS35L, PHLDA1, VPS18, IDH1, RPL10P5, GASK1B, NAA25, FOXN4, BSN, PNRC2, CHST12, PIRAT1, TMBIM1, TRIM52, STEAP4,
ADAM32, ENSG00000234478, RN7SL57P, ANKRD49, ENSG00000279993, ENSG00000218180, SPIN3, EP300, PLAG1, AC243585.1, ENSG00000267188, AC005162.2, MAML1, AL049597.2, TERC, CTHRC1, PSMG3-AS1, AC095057.2, TAOK1, ENSG00000250485, RPS27AP2, EFHB, ENSG00000239969, RACK1P3, SENP5
